negative regulation of cell cycle G1/S phase transition
Gallus gallus, Gene Ontology annotations

Any signaling pathway that decreases or inhibits the activity of a cell cycle cyclin-dependent protein kinase to modulate the switch from G1 phase to S phase of the cell cycle.

Identifier: GO:1902807
Synonyms: down regulation of cell cycle G1/S phase transition; down-regulation of cell cycle G1/S phase transition; downregulation of cell cycle G1/S phase transition
Parent terms: is a negative regulation of cell cycle phase transition; is a regulation of cell cycle G1/S phase transition
Regulates: negatively regulates cell cycle G1/S phase transition
Child terms with annotated genes: negative regulation of G1/S transition of mitotic cell cycle (31)
Aspect: biological process
Evidence codes: IEA electronic annotation

Genes annotated directly: involved in, IEA (5):
- SUSD2 (sushi domain containing 2)
- CDKN2B (cyclin dependent kinase inhibitor 2B)
- A0A8V0YYM3
- APC (APC, WNT signaling pathway regulator)
- PTEN (phosphatase and tensin homolog)

Further genes annotated to more specific terms (29):
- A0A8V0YHD2
- ATVR1 (serine/threonine-protein kinase receptor)
- BRD7 (bromodomain containing 7)
- CCND1 (cyclin D1)
- CDC73 (cell division cycle 73)
- CDK2AP2 (cyclin dependent kinase 2 associated protein 2)
- CDKN1B (cyclin dependent kinase inhibitor 1B)
- CDKN1C (cyclin dependent kinase inhibitor 1C)
- CRLF3 (cytokine receptor like factor 3)
- DACT1 (dishevelled binding antagonist of beta catenin 1)
- DCUN1D3 (defective in cullin neddylation 1 domain containing 3)
- DLG1 (discs large MAGUK scaffold protein 1)
- E2F7 (E2F transcription factor 7)
- FAM107A (family with sequence similarity 107 member A)
- FBXO31 (F-box protein 31)
- FHL1 (four and a half LIM domains 1)
- GPNMB (glycoprotein nmb)
- INHBA (inhibin beta A subunit)
- MYO16 (myosin XVI)
- PLK3 (polo like kinase 3)
- PRKDC (protein kinase, DNA-activated, catalytic polypeptide)
- RB1 (RB transcriptional corepressor 1)
- RBL1 (RB transcriptional corepressor like 1)
- RBL2 (RB transcriptional corepressor like 2)
- RFWD3 (ring finger and WD repeat domain 3)
- RPA2 (replication protein A2)
- RPS27L (ribosomal protein S27 like)
- SDE2 (SDE2 telomere maintenance homolog)
- WAC (WW domain containing adaptor with coiled-coil)
